Disease: neurodevelopmental disorder with parkinsonism or other movement abnormalities
Species: Danio rerio
Database: Alliance of Genome Resources disease annotations
Description: An autosomal recessive intellectual developmental disorder that is characterized by mild to severe developmental delay or intellectual disability and movement abnormalities including spasticity, early onset-parkinsonism with dystonia, myoclonus, or a combination of these and that has material basis in homozygous or compound heterozygous mutation in the EPG5 gene on chromosome 18q12-q21.
Identifier: DOID:0051076
Synonyms: NEDPAM
Parent terms: is a autosomal recessive intellectual developmental disorder
Evidence codes: IEA electronic annotation

Associated genes (1):
- epg5 (ectopic P-granules 5 autophagy tethering factor): implicated via orthology, IEA based on EPG5 (Hsa)
